FLP (AT1G14350)
Arabidopsis thaliana, AGRIS AtRegNet

Confirmed direct targets, PMID 20675570 (11):
LBD18, SEX1, AT1G07270, CYCT1;1, RLP38, NAC6, CYCD4;1, AT1G69580, CDC2, CDC6, AT3G22870

Confirmed direct targets, repressed, PMID 20675570 (2):
CDKB1;1, GN

Unconfirmed direct targets (2):
CalS7, LHCB2.2

Unconfirmed direct targets, PMID 20675570 (228):
ABCF4, AFH14, AGL36, AHL18, AIR3, AR781, ARI10, ARO4, ASIL2, AT1G07280, AT1G11360, AT1G12100, AT1G12340, AT1G13970, AT1G16680, AT1G17400, AT1G18930, AT1G19390, AT1G19480, AT1G20320, AT1G20360, AT1G20920, AT1G21960, AT1G22540, AT1G22930,
AT1G23300, AT1G27790, AT1G30030, AT1G30760, AT1G30980, AT1G31530, AT1G31780, AT1G32420, AT1G32460, AT1G32820, AT1G34020, AT1G34400, AT1G35060, AT1G35200, AT1G35220, AT1G35400, AT1G35490, AT1G43690, AT1G43730, AT1G43830, AT1G44050, AT1G44960, AT1G47970, AT1G50650, AT1G51990,
AT1G52000, AT1G52010, AT1G53040, AT1G53870, AT1G55400, AT1G56090, AT1G57600, AT1G58602, AT1G60160, AT1G60200, AT1G60970, AT1G62230, AT1G64650, AT1G66780, AT1G67120, AT1G68360, AT1G68500, AT1G69080, AT2G02190, AT2G02610, AT2G03240, AT2G03430, AT2G03930, AT2G04090, AT2G04140,
AT2G04670, AT2G05060, AT2G15420, AT2G15960, AT2G17960, AT2G20620, AT2G21130, AT2G21850, AT2G22720, AT2G24750, AT2G24915, AT2G30460, AT2G30650, AT2G31140, AT2G32790, AT2G35070, AT2G37050, AT2G41390, AT2G44850, AT2G45250, AT3G06770, AT3G14430, AT3G15680, AT3G21990, AT3G26590,
AT3G27210, AT3G28310, AT3G29110, AT3G29210, AT3G44950, AT3G45230, AT3G45920, AT3G46910, AT3G46960, AT3G47210, AT3G47260, AT3G48140, AT3G54530, AT3G55700, AT3G56270, AT3G56570, AT3G59190, AT4G00880, AT4G01580, AT4G02190, AT4G03650, AT4G03780, AT4G04300, AT4G05280, AT4G08340,
AT4G08360, AT4G09790, AT4G11800, AT4G11810, AT4G11900, AT4G11910, AT4G15390, AT4G17000, AT4G20530, AT4G24630, AT4G31360, AT4G35150, AT4G35510, AT4G40050, AT5G02330, AT5G07030, AT5G10340, AT5G18340, AT5G21060, AT5G24460, AT5G24880, AT5G25420, AT5G26590, AT5G27160, AT5G27240,
AT5G27690, AT5G28590, AT5G28730, AT5G29050, AT5G35830, AT5G37140, AT5G37330, AT5G38900, AT5G39240, AT5G50565, AT5G54710, AT5G58540, ATCSLB05, ATP5, AtPOT1a, ATPUP20, AtS40-3, BGLU40, C/VIF1, CEG, CIPK23, CLC-D, CSLA14, CYP79B2, CYP83A1,
D-CDES, DCI1, DCL1, DMC1, emb1220, EMB3147, FAB1C, FZL, GA20OX4, GATA17, GATA4, GDU5, GER2, GH9B6, HAT14, IDD5, IP5PI, IQD11, JKD, LBD19, MCM2, MYB112, NGA3, NHO1, NIMIN1,
NRAMP3, NRT2.3, OFP15, PAP7, PAP85, PATL2, PHT1;3, PSAD-1, PUB4, PUP1, RBCS1B, RFC3, RHF1A, RHS13, RLP2, RXF12, RXW8, SPL2, SSP, SWEET6, TAF15, TAR1, TCP3, TOPP4, TUB2,
Tudor2, UBP9, ULP1D
